melanin biosynthetic process from tyrosine
Mus musculus, Gene Ontology annotations

The chemical reactions and pathways resulting in the formation of melanin from other compounds, including tyrosine.

Identifier: GO:0006583
Synonyms: melanin anabolism from tyrosine; melanin formation from tyrosine; melanin synthesis from tyrosine
Parent terms: is a melanin biosynthetic process
Aspect: biological process
Evidence codes: IBA biological aspect of ancestor; IDA direct assay; IEA electronic annotation; IMP mutant phenotype; ISO sequence orthology; ISS sequence or structural similarity; TAS traceable author statement

Genes annotated directly (4):
- Tyrp1 (tyrosinase-related protein 1): involved in, TAS PMID:9918801
- Dct (dopachrome tautomerase): involved in, IDA PMID:2169885; IMP PMID:33100333; IBA
- Slc45a2 (solute carrier family 45, member 2): involved in, IMP (occurs in melanosome) PMID:35469906; ISS; IBA; IEA; 1 more
- Oca2 (oculocutaneous albinism II): involved in, ISS; IEA; ISO
